# Increased factor IX activity

Organism: Homo sapiens
Source: Human Phenotype Ontology gene annotations

Elevated activity of coagulation factor IX. Factor IX, which itself is activated by factor Xa or factor VIIa to form factor IXa, activates factor X into factor Xa.

Genes with this phenotype in their diseases (1):
- F9 (coagulation factor IX): X-linked thrombophilia due to factor IX defect (OMIM:300807, 1/1)

Identifier: HP:0033061
Parent terms: is a Abnormal factor IX activity
